Kinome_3024
Homo sapiens, DSigDB

Evidence: kinase inhibitor profiling, Roche panel

Targets (2):
- MAPK8 (mitogen-activated protein kinase 8): Ki 3.16228 nM
- MAPK9 (mitogen-activated protein kinase 9): Ki 6.30957 nM
